Disease: Metastases to adrenals
Species: Homo sapiens
Database: DisGeNET, all sources
UMLS: C0854178
Class: Neoplastic Process

Score below 0.1, mostly text-mined (7):
EGFR, KRAS, LHX1, MIP, PIK3CA, SMUG1, DCAF6
